cholesterol storage
Danio rerio, Gene Ontology annotations

The accumulation and maintenance in cells or tissues of cholesterol, cholest-5-en-3 beta-ol, the principal sterol of vertebrates and the precursor of many steroids, including bile acids and steroid hormones.

Identifier: GO:0010878
Parent terms: is a lipid storage
Aspect: biological process
Evidence codes: IMP mutant phenotype

Genes annotated directly (1):
- npc1 (Niemann-Pick disease, type C1): acts upstream of or within, IMP PMID:39366931
